Disease: MASA SYNDROME (disorder)
Species: Homo sapiens
Database: DisGeNET, all sources
UMLS: C0795953
Class: Disease or Syndrome

Score 0.3 or more (1):
L1CAM

Score below 0.1, mostly text-mined (15):
- PLP1 (proteolipid protein 1)
- PTHLH (parathyroid hormone like hormone)
- PRDX5 (peroxiredoxin 5)
- PDXP (pyridoxal phosphatase)
- ENOPH1 (enolase-phosphatase 1)
- CALM1 (calmodulin 1)
- CALM2 (calmodulin 2)
- CALM3 (calmodulin 3)
- CANX (calnexin)
- KRIT1 (KRIT1 ankyrin repeat containing)
- F7 (coagulation factor VII)
- F8 (coagulation factor VIII)
- RNF6 (ring finger protein 6)
- CAMKMT (calmodulin-lysine N-methyltransferase)
- ASRGL1 (asparaginase and isoaspartyl peptidase 1)
